Organism: Homo sapiens
Source: ChEA3 tissue library, heart
Content: genes co-expressed with the factor in samples of this tissue

Co-expressed genes (300):
ALG10B, KRR1, TBCEL, CEP97, UBXN2B, CTDSPL2, TUBGCP3, DR1, ASPN, CROCCP3, LINS1, RORB, ZNF227, GAPDHS, INO80C, ZNF655, BTN2A2, TRIM61, POLR3A, CEP250, PTPRT, CASP14, EEF1A1P29, CTD-2161E19.1, VDAC1P2,
FTH1P20, CHMP4C, LRRC4B, MCUR1, ZNF365, MAPK14, TNFSF4, DNAJC9, AP5B1, FKRP, NME7, HIRIP3, RNF20, DISP2, TKFC, PLD2, MRPL30, CTB-63M22.1, CELSR2, UFD1, HEMK1, DPY19L3, C22orf39, LIN37, HDAC1,
GLOD4, ZNF587B, DVL2, STXBP1, CCNT1, SSX2IP, RAB14, UBASH3B, MOB1A, STX12, C2orf92, RNF40, C1orf122, EPRS1, RALB, MAFG, SLC7A2, DOCK1, C19orf47, DNAJC7, UBQLN1, GLO1, WIZ, PLEKHA5, PPP4R2,
ZNF609, CASC3, ZFP90, SNF8, HELZ, TUSC3, ARL2, MCM4, LRIG2, SLC16A1, SCAP, FRYL, SSR4, SBF2, NF1, SNRPE, BIRC2, LETMD1, ZBTB38, CTDSPL, CHP1, ARID1B, FERMT2, MIEF1, CCNL2,
RMND5A, ATP2B1, NPIPA1, NUCKS1, TRA2B, SMARCC2, FOXN3, TANGO2, PARVA, CAMK2B, SERINC1, CPEB4, MCM3, ZMYM2, RPL23, SEC14L1, HECTD4, CORO1C, DIRAS1, PLEKHA2, EIF3A, TAF1D, HNRNPM, ACAT1, CUL5,
JUN, ZNF615, GASK1B, CTNNB1, MORC3, SMAD5, DPY19L4, TUBB1, ZBTB44, FCHO2, SYCP2, ZBTB41, ZBTB1, AP5M1, SRSF1, DMD, FOXN2, RAB11FIP2, TMEM106B, GUCY1A2, EFCAB7, LRRC58, SHMT2, PLEKHF2, NAB1,
ZNF12, PIK3CA, ZNF181, SNX13, HYCC2, MICU3, POLK, EFCAB13, TMEM170B, AGGF1, FBXL3, MINDY2, SEPSECS, FPGT, CPD, ZDHHC17, C3orf62, HSPA8, SNX16, PDIK1L, ZNF546, KITLG, XIAP, KLF12, ZNF790,
CHIC1, TTC21B, ATF2, OXR1, GNB4, ARHGAP12, DGKE, LYSMD3, PNRC2, CNOT6L, SUZ12, DENND1B, SRSF3, MKLN1, RASSF9, ZNF654, CASD1, CREB1, STAM2, ITSN2, MANEA, RORA, ZNF736, PTAR1, DNAJC27,
CGGBP1, CCDC121, CALCRL, ZNF33A, ZFYVE16, EEIG2, ZC3H12C, WARS1, RBAK, SETDB2, MIER3, ACVR2A, DDX60, AEBP2, NRP1, MAP1B, ARHGAP5, KRIT1, APPL1, UBR1, ATE1, SLC25A46, MAP3K2, CFAP418, YOD1,
SLK, LRRC40, ZBTB6, NR1D2, AVPR1A, CEPT1, LTN1, ZNF501, PJA2, THUMPD1, CANX, ARL15, PRKAR2B, PUS7L, ZNF529, SWT1, HECW2, TMED7, ELMOD2, NFIB, ZNF780B, TBL1XR1, ZNF248, PPP1CB, RBMS3,
TCF4, ZNF354C, SP4, LNX2, UFL1, NR3C1, BMPR2, VPS54, ZNF17, CLIC4, FNIP1, NSUN3, TASOR, SLC35F5, TMEM107, CRYBG3, ZHX1, THAP9, CPNE3, NLGN1, PRRC2B, SLC25A40, SAMTOR, FAM135A, OSGEPL1,
EXOC5, PDE10A, LIN7A, ARL5A, BBS10, CLK4, RNF19A, MCPH1, GCFC2, INO80D, KLHL24, PSD3, GNPDA2, MOSMO, TBC1D12, ZNF518B, ZNF14, ATP11B, STXBP3, PIK3CG, HNRNPD, HCFC2, MTHFD2L, SENP7, JAK2

Transcription factor: GABPA (GA binding protein transcription factor subunit alpha)
